Organism: Mus musculus
Source: Enrichr library miRTarBase 2017
Set type: experimentally supported targets of a microRNA
Resource: http://mirtarbase.mbc.nctu.edu.tw/

Genes (394):
Ptprb, Rorb, Evi2b, Syt15, Gask1a, ZNF442, D630045J12Rik, Draxin, Etv3, Zfp488, ZNF169, Lbp, Ehhadh, Appl1, Ifi44, Mfap3l, Supt7l, Trim65, Mapkbp1, Rpusd2, Mavs, Oxsm, Tbx15, Tmem236, Klhl13, Fam107a,
Ehd3, Dnlz, Srgap3, Akap7, St8sia1, Slc4a4, Foxk1, Egfl6, Lrrc61, Sim1, Prex2, Bltp3b, Tet2, Cd274, Il18r1, Iffo2, Krt222, Pgm5, Neurod2, Iars1, Fblim1, Oprm1, Entpd1, Ildr2, Dhdh,
Grid1, Map3k7, Cap2, ZNF717, Tbx22, Fech, E2f8, Bend3, Cd4, Dgkg, Tnfrsf13c, Prrc2b, Shroom3, Pstpip2, Runx3, Ccna2, Gfpt1, C15ORF62, Wrn, Aptx, Prdm12, Dmd, Slc8a3, Nr4a2, Baz2b,
Rhou, Rassf2, Rab9b, Cd2ap, Cnksr2, Slc5a8, Man1c1, Itga11, Lrrn4cl, Dcaf1, Ceacam18, Slc6a6, Six4, SAA2-SAA4, Tmod2, Muc13, Pcdh17, Tns4, Slc17a5, Acot2, L1cam, Nid1, Clec7a, Slc7a1, Onecut2,
Cd1d1, Sema5b, Insig2, Wdr46, Igf2, Unc5d, Cnih3, Has2, Ddx6, Ski, KIAA1755, Fbrs, Bnc2, Vdr, Slc39a14, Acss1, Nbeal1, Phactr3, Chst2, Slc8a1, Cdk7, Tacr2, Zfp92, Nat8l, Reps2,
Agtrap, Opcml, Asb13, Sike1, Clvs1, Zfp641, Jarid2, Lhx6, Stk10, Plcb1, Ptgdr, Ly96, Slc31a2, Samd7, Kcnip3, Rfx3, Neu1, Casp8, Ceacam1, Akap10, Gfod1, Snai2, Pogk, Dzank1, Abcc9,
Urb2, Gnal, Zfp329, Igf1r, Lrrc32, Barhl2, Vps37a, Zfp46, Lpp, ZNF248, Cd28, Shisa6, Xk, Rabgap1, P4ha3, Epha4, Prkci, Pappa2, Nqo2, Hspb7, Psd2, Cox15, Adamts14, Ssr1, Cntn3,
Ccpg1, Mlec, Nsun3, Runx1, Trp53i11, Ppp1r16b, Man2a2, Pakap, Smpd4, Tmem26, Zfhx3, Tgfb2, Nwd1, Chrnd, Atp2b3, Stxbp5l, Gnb4, Magee2, Lcp2, Psd3, Sema5a, Slc22a8, Zfand2a, Adarb2, Gtf2h2,
Elfn1, Calcr, Nedd4l, Nkap, Rnasel, Aplnr, Iqgap2, Rasa2, Ngfr, Igsf11, Chrnb4, Ado, Gna13, Nab2, Ece1, Mcidas, Gcnt4, Frk, Rgs9bp, Kif1a, Mapk11, Runx1t1, Oxtr, Snap23, C5ar2,
Sfrp1, Rab3c, Efcab14, Stxbp4, Tiprl, ZNF559-ZNF177, Vsnl1, Wars2, Fsd1l, Maf, Rab6b, Podn, Tmem151b, Npr3, Napb, Drp2, Slc24a2, Katnip, Slc25a12, Pdxk, Adamts17, Hif1an, Commd7, Kank2, Ncam1,
Dnase1l3, Zfp691, Ltf, Znrf3, Csf2ra, Kcnj16, Uncx, Trpc7, Sema6a, Epha7, Hpca, Sp9, Mylk4, Ascl4, Cradd, Mafb, Rasal2, Tmem132b, Zeb2, Prss42, Ackr4, Ncan, Slc25a21, Smo, Greb1,
Calcoco1, Dmrta1, Trpm3, Bcl2l11, Mrgpre, Pdcd4, Zscan29, St18, Htt, Epas1, Snap25, Dhfr, Ap1ar, Pclo, Gfra2, Nxpe3, Cds2, C3CER1, Pcdh10, Ccdc85a, Golm2, Iglon5, Ca10, Rab11fip1, Gatc,
ZNF449, Creg2, Itga9, B4galt6, Tamalin, Flnb, Slc30a10, Micall1, Gabpb1, Gramd1c, Snx12, Terf2ip, Nrbp2, Kcnc1, Sox1, Tmem245, Nkx2-9, Insr, Slc6a17, Slc1a2, Rhobtb1, Tspan18, Rara, Flrt1, Nmnat2,
Vps33b, Havcr2, Elovl6, Cacna2d2, Mdm2, Zfp74, Thsd4, Asah2, Tmem47, Pld5, Tfap2b, Xpr1, Hoxc8, Asap3, Tmem254, Ms4a5, Tyw3, Unc13b, Adra1b, Tacr1, Sh2d2a, Mtmr12, Mon1b, Mbnl3, Xrcc3,
Fbxl17, Apba1, Eogt, Pirt, Synj2bp, Ubtf, Steap2, Ppp1r1c, Syn3, Cdh20, Tbc1d30, Nfatc1, Frmd5, Cask, Asxl2, Atxn1, Ly6g6c, Camk1d, Unc93a, Lifr, Lin7a, Kcnj1, Tmco1, Gria3, Bcl2,
Cdh12, Ptpre, Lrtm2, ACSM2A, Nfat5, Gdpgp1, Pura, Pik3r5, Ank2, Nab1, Cdk13, Ebf3, Pacsin2, Rsph4a, Prdm8, Smarca2, Prkcd, Grik3

Gene set: mmu-miR-466i-5p
